# Salivary Gland-t Cell

Organism: Homo sapiens
Source: Enrichr library Tabula Sapiens
Set type: marker genes of a cell type
Resource: https://tabula-sapiens-portal.ds.czbiohub.org/

Genes (100):
- B2M (beta-2-microglobulin)
- BTG1 (BTG anti-proliferation factor 1)
- CA6 (carbonic anhydrase 6)
- CCL4 (C-C motif chemokine ligand 4)
- CXCR4 (C-X-C motif chemokine receptor 4)
- DDX5 (DEAD-box helicase 5)
- EEF1A1 (eukaryotic translation elongation factor 1 alpha 1)
- EIF1 (eukaryotic translation initiation factor 1)
- FAU (FAU ubiquitin like and ribosomal protein S30 fusion)
- FOS (Fos proto-oncogene, AP-1 transcription factor subunit)
- FOSB (FosB proto-oncogene, AP-1 transcription factor subunit)
- FTH1 (ferritin heavy chain 1)
- HSP90AA1 (heat shock protein 90 alpha family class A member 1)
- HTN1 (histatin 1)
- HTN3 (histatin 3)
- IL7R (interleukin 7 receptor)
- JUN (Jun proto-oncogene, AP-1 transcription factor subunit)
- JUND (JunD proto-oncogene, AP-1 transcription factor subunit)
- KLF6 (KLF transcription factor 6)
- MT-ATP6 (mitochondrially encoded ATP synthase 6)
- MT-CO1 (mitochondrially encoded cytochrome c oxidase I)
- MT-CO2 (mitochondrially encoded cytochrome c oxidase II)
- MT-CO3 (mitochondrially encoded cytochrome c oxidase III)
- MT-CYB (mitochondrially encoded cytochrome b)
- MT-ND1 (mitochondrially encoded NADH dehydrogenase 1)
- MT-ND2 (mitochondrially encoded NADH dehydrogenase 2)
- MT-ND3 (mitochondrially encoded NADH dehydrogenase 3)
- MT-ND4 (mitochondrially encoded NADH dehydrogenase 4)
- MT-ND5 (mitochondrially encoded NADH dehydrogenase 5)
- PRB3 (proline rich protein BstNI subfamily 3)
- PRB4 (proline rich protein BstNI subfamily 4)
- PRH1 (proline rich protein HaeIII subfamily 1)
- PTMA (prothymosin alpha)
- RACK1 (receptor for activated C kinase 1)
- RPL10A (ribosomal protein L10a)
- RPL11 (ribosomal protein L11)
- RPL12 (ribosomal protein L12)
- RPL13A (ribosomal protein L13a)
- RPL14 (ribosomal protein L14)
- RPL15 (ribosomal protein L15)
- RPL18 (ribosomal protein L18)
- RPL18A (ribosomal protein L18a)
- RPL19 (ribosomal protein L19)
- RPL21 (ribosomal protein L21)
- RPL23A (ribosomal protein L23a)
- RPL28 (ribosomal protein L28)
- RPL29 (ribosomal protein L29)
- RPL3 (ribosomal protein L3)
- RPL30 (ribosomal protein L30)
- RPL32 (ribosomal protein L32)
- RPL34 (ribosomal protein L34)
- RPL35 (ribosomal protein L35)
- RPL35A (ribosomal protein L35a)
- RPL36 (ribosomal protein L36)
- RPL37 (ribosomal protein L37)
- RPL37A (ribosomal protein L37a)
- RPL38 (ribosomal protein L38)
- RPL39 (ribosomal protein L39)
- RPL41 (ribosomal protein L41)
- RPL5 (ribosomal protein L5)
- RPL7A (ribosomal protein L7a)
- RPL8 (ribosomal protein L8)
- RPL9 (ribosomal protein L9)
- RPLP1 (ribosomal protein lateral stalk subunit P1)
- RPLP2 (ribosomal protein lateral stalk subunit P2)
- RPS11 (ribosomal protein S11)
- RPS13 (ribosomal protein S13)
- RPS14 (ribosomal protein S14)
- RPS15 (ribosomal protein S15)
- RPS15A (ribosomal protein S15a)
- RPS16 (ribosomal protein S16)
- RPS18 (ribosomal protein S18)
- RPS19 (ribosomal protein S19)
- RPS2 (ribosomal protein S2)
- RPS20 (ribosomal protein S20)
- RPS21 (ribosomal protein S21)
- RPS23 (ribosomal protein S23)
- RPS24 (ribosomal protein S24)
- RPS27 (ribosomal protein S27)
- RPS27A (ribosomal protein S27a)
- RPS28 (ribosomal protein S28)
- RPS29 (ribosomal protein S29)
- RPS3 (ribosomal protein S3)
- RPS3A (ribosomal protein S3A)
- RPS4X (ribosomal protein S4 X-linked)
- RPS5 (ribosomal protein S5)
- RPS6 (ribosomal protein S6)
- RPS7 (ribosomal protein S7)
- RPS8 (ribosomal protein S8)
- RPS9 (ribosomal protein S9)
- SMR3B (submaxillary gland androgen regulated protein 3B)
- STATH (statherin)
- TMSB10 (thymosin beta 10)
- TMSB4X (thymosin beta 4 X-linked)
- TPT1 (tumor protein, translationally-controlled 1)
- TSC22D3 (TSC22 domain family member 3)
- TXNIP (thioredoxin interacting protein)
- VIM (vimentin)
- ZFP36L2 (ZFP36 like 2 zinc finger CCCH-type)
- ZG16B (zymogen granule protein 16B)
